NFYA (part 3 of 3)
Homo sapiens, Harmonizome dataset ENCODE Transcription Factor Targets

nuclear transcription factor Y, alpha. The protein encoded by this gene is one subunit of a trimeric complex, forming a highly conserved transcription factor that binds to CCAAT motifs in the promoter regions in a variety of genes. Subunit A associates with a tight dimer composed of the B and C subunits, resulting in a trimer that binds to DNA with high specificity and affinity. The sequence specific interactions of the complex are made by the A subunit, suggesting a role as the regulatory subunit. In addition, there is evidence of post-transcriptional regulation in this gene product, either by protein degradation or control of translation. Further regulation is represented by alternative splicing in the glutamine-rich activation domain, with clear tissue-specific preferences for the two isoforms. [provided by RefSeq, Jul 2008] (NCBI Entrez Gene Database, 4800)

Link: http://www.ncbi.nlm.nih.gov/gene/4800
Set type: transcription factor
Association: target gene-transcription factor associations by binding of transcription factor near transcription start site of gene
Measurement: transcription factor DNA-binding by ChIP-seq

Genes, continued:
PUS7, PUS7L, PUSL1, PVT1, PWWP2A, PXMP4, PXT1, PYCR1, PYCR2, PYCR3, PYM1, PYROXD2, QARS, QDPR, QPCTL, QRICH1, QRSL1, QSER1, QTRT2, R3HDM1, RAB10, RAB11A, RAB11B, RAB11FIP1, RAB14,
RAB1A, RAB1B, RAB21, RAB26, RAB28, RAB2A, RAB2B, RAB30, RAB31, RAB32, RAB33A, RAB34, RAB35, RAB39A, RAB3A, RAB3GAP2, RAB40B, RAB40C, RAB4B, RAB4B-EGLN2, RAB5A, RAB5B, RAB5C, RAB5IF, RAB6A,
RAB8A, RAB8B, RABAC1, RABEP2, RABEPK, RABGAP1, RABGGTA, RABIF, RABL3, RABL6, RAC1, RACGAP1, RAD18, RAD21, RAD21-AS1, RAD23B, RAD50, RAD51, RAD51AP1, RAD51AP2, RAD51B, RAD54B, RAD54L, RAD9A, RAD9B,
RAET1G, RAET1K, RALB, RALBP1, RALGAPA1, RALGAPA2, RALGAPB, RALGDS, RALGPS1, RALY, RAN, RANBP10, RANBP9, RANGAP1, RANGRF, RAP2A, RAP2B, RAPGEF3, RARS2, RASA1, RASD1, RASGEF1C, RASIP1, RASSF2, RASSF7,
RAVER1, RBBP4, RBBP5, RBBP6, RBBP7, RBFA, RBIS, RBKS, RBL1, RBL2, RBM10, RBM14, RBM14-RBM4, RBM15, RBM15B, RBM17, RBM18, RBM20, RBM22, RBM23, RBM25, RBM27, RBM3, RBM39, RBM4,
RBM42, RBM48, RBM4B, RBM5, RBM6, RBM7, RBM8A, RBMX, RBMXL1, RBP5, RBPJ, RBX1, RC3H2, RCAN1, RCC1L, RCCD1, RCE1, RCHY1, RCL1, RCN1, RCN2, RCOR1, RCOR3, RDH11, RDH14,
RDM1, REC114, REC8, RECQL, RECQL4, RECQL5, REEP3, REEP4, REEP6, REL, RELA, RELCH, RELL1, RELL2, REPS2, RER1, RERE, RETREG3, RETSAT, REV1, REXO1, REXO4, RFC2, RFC3, RFESD,
RFPL3, RFPL4B, RFT1, RFWD3, RFX1, RFX2, RFX5, RFXANK, RGL1, RGS16, RGS2, RGS5, RGS9, RGS9BP, RHBDD2, RHEB, RHEBL1, RHNO1, RHOA, RHOB, RHOC, RHOD, RHOF, RHOQ, RHOT1,
RHOV, RHPN1, RHPN1-AS1, RIC1, RIC8B, RIDA, RILP, RILPL2, RIMKLA, RIMOC1, RIN1, RIOK3, RIPK2, RITA1, RLIM, RLN2, RMC1, RMDN1, RMDN3, RMI1, RMI2, RMND5B, RNASEH2A, RND1, RND3,
RNF103, RNF111, RNF113A, RNF121, RNF122, RNF126, RNF13, RNF135, RNF138, RNF138P1, RNF139, RNF141, RNF145, RNF151, RNF157, RNF166, RNF167, RNF168, RNF169, RNF181, RNF19A, RNF2, RNF20, RNF213, RNF214,
RNF217-AS1, RNF223, RNF224, RNF26, RNF31, RNF34, RNF4, RNF40, RNF44, RNF5P1, RNF6, RNF7, RNFT2, RNGTT, RNH1, RNMT, RNPS1, RNU12, RNU4ATAC, RNU5F-1, RNU6ATAC, RO60, ROCK1P1, ROGDI, ROM1,
ROMO1, RORC, RP2, RPA1, RPA2, RPAIN, RPE, RPGR, RPGRIP1L, RPIA, RPL10, RPL13, RPL13A, RPL13AP5, RPL14, RPL18A, RPL23A, RPL26, RPL27, RPL27A, RPL28, RPL29, RPL30, RPL35, RPL35A,
RPL36AL, RPL4, RPL41, RPL9, RPLP0, RPLP1, RPLP2, RPN1, RPN2, RPP25, RPP38, RPP38-DT, RPPH1, RPRD1B, RPRD2, RPS11, RPS13, RPS19BP1, RPS2, RPS24, RPS26, RPS26P11, RPS28, RPS29, RPS5,
RPS6KA1, RPS6KA5, RPS6KB1, RPS6KB2, RPS6KL1, RPS9, RPSA, RPSA2, RPUSD1, RPUSD2, RPUSD3, RPUSD4, RRAGA, RRAGB, RRAGC, RRAS, RRBP1, RRM1, RRM2, RRN3, RRP1, RRP1B, RRP9, RSAD1, RSBN1,
RSBN1L, RSF1, RSPH1, RSPH4A, RSPH6A, RSPRY1, RSRC2, RSU1, RTBDN, RTEL1, RTEL1-TNFRSF6B, RTF1, RTF2, RTL6, RTN4, RTN4IP1, RTRAF, RTTN, RUFY2, RUMY1, RUMY2, RUMY4, RUNDC3A, RUNDC3B, RUNX1,
RUNX3, RUSC1-AS1, RUSC2, RUSF1, RUVBL1, RUVBL2, RWDD1, RWDD2A, RWDD3, RWDD4, RXFP4, RYBP, S100A1, S100A13, S100A4, S100P, S100PBP, S100Z, SAC3D1, SACK1A, SACK1D, SACK1G, SACK1H, SACM1L, SAFB,
SAFB2, SAMD1, SAMD10, SAMD4B, SAMD8, SAMD9, SAMHD1, SAMM50, SAMTOR, SANBR, SAP130, SAP30BP, SAP30L, SAPCD2, SAR1A, SARAF, SARM1, SARNP, SARS2, SART3, SAT1, SAT2, SAXO2, SAXO6, SBDS,
SBDSP1, SBF1, SC5D, SCAF1, SCAF11, SCAF4, SCAF8, SCAI, SCAMP2, SCAMP3, SCAMP4, SCAMP5, SCAND1, SCAND2P, SCAP, SCARB2, SCARNA13, SCARNA2, SCD, SCFD2, SCLT1, SCLY, SCML1, SCNM1, SCNN1G,
SCO2, SCRN2, SCUBE1, SCYL2, SCYL3, SDCBP, SDCCAG8, SDF2L1, SDF4, SDHA, SDHAF1, SDHAF2, SDHAF4, SDHB, SDK1, SDR39U1, SEC11A, SEC11C, SEC13, SEC14L5, SEC16A, SEC22A, SEC22B, SEC22C, SEC23A,
SEC23B, SEC23IP, SEC24A, SEC24D, SEC31A, SEC61G, SEC63, SECISBP2, SECISBP2L, SEH1L, SEL1L, SELENOF, SELENOH, SELENOI, SELENOK, SELENOO, SELENOS, SEMA3B, SEMA3F, SEMA4B, SEMA4F, SEMA6C, SENP1, SENP2, SENP3,
SENP3-EIF4A1, SENP7, SEPHS2, SEPTIN11, SEPTIN2, SEPTIN7P2, SEPTIN7P9, SEPTIN9, SERBP1, SERF2, SERF2-C15ORF63, SERGEF, SERINC3, SERP1, SERPINB8, SERPINH1, SERPINI1, SERTAD1, SERTAD3, SESN1, SESN2, SESN3, SET, SETBP1, SETD1A,
SETD1B, SETD2, SETD3, SETD5, SETD6, SETDB2, SETMAR, SETX, SEZ6L2, SF1, SF3A2, SF3A3, SF3B2, SF3B5, SFN, SFPQ, SFR1, SFT2D2, SFT2D3, SFXN2, SFXN3, SFXN5, SGMS2, SGO1, SGO2,
SGPL1, SGTA, SH2B3, SH2D2A, SH2D5, SH3BGRL3, SH3GL1, SH3GL3, SH3GLB1, SH3GLB2, SH3KBP1, SH3RF2, SH3TC2, SH3YL1, SHARPIN, SHB, SHBG, SHC1, SHC3, SHC4, SHCBP1, SHKBP1, SHLD2, SHMT1, SHOC2,
SHPK, SHPRH, SHROOM2, SIAH1, SIAH2, SIDT2, SIGMAR1, SIK1, SIK2, SIK3, SIL1, SIN3A, SIPA1, SIRAL1, SIRAL2, SIRT2, SIRT5, SIVA1, SIX1, SIX2, SIX4, SIX5, SKA2, SKA3, SKAP2,
SKI, SKIC3, SKIC8, SKIL, SKP1, SKP2, SLBP, SLC11A2, SLC12A6, SLC12A9, SLC13A4, SLC14A2, SLC15A3, SLC15A4, SLC16A1, SLC16A13, SLC16A3, SLC16A5, SLC16A6, SLC17A9, SLC19A2, SLC1A4, SLC1A5, SLC20A1, SLC22A10,
SLC22A4, SLC25A1, SLC25A10, SLC25A11, SLC25A13, SLC25A16, SLC25A17, SLC25A19, SLC25A24, SLC25A25, SLC25A27, SLC25A28, SLC25A29, SLC25A3, SLC25A32, SLC25A33, SLC25A35, SLC25A36, SLC25A37, SLC25A38, SLC25A39, SLC25A4, SLC25A40, SLC25A42, SLC25A44,
SLC25A45, SLC25A46, SLC25A5, SLC25A5-AS1, SLC25A51, SLC25A6, SLC26A2, SLC26A6, SLC26A8, SLC27A1, SLC27A4, SLC29A3, SLC2A1, SLC2A12, SLC2A4, SLC2A4RG, SLC2A6, SLC2A8, SLC30A1, SLC30A5, SLC30A6, SLC30A7, SLC30A8, SLC30A9, SLC31A1,
SLC33A1, SLC33A2, SLC35A2, SLC35A3, SLC35A4, SLC35A5, SLC35B1, SLC35B2, SLC35B4, SLC35C1, SLC35D4, SLC35E1, SLC35G2, SLC35H1, SLC36A4, SLC37A3, SLC38A1, SLC38A10, SLC38A12, SLC38A2, SLC38A6, SLC38A9, SLC39A1, SLC39A12, SLC39A13,
SLC39A14, SLC39A3, SLC39A6, SLC39A9, SLC41A1, SLC43A2, SLC45A4, SLC46A3, SLC49A4, SLC4A2, SLC4A7, SLC4A8, SLC50A1, SLC52A2, SLC52A3, SLC60A2, SLC66A1, SLC66A2, SLC67A1-AS, SLC68A1, SLC6A6, SLC7A1, SLC7A11, SLC7A2, SLC7A5,
SLC9A3-OT1, SLC9A5, SLC9C2, SLC9D1, SLCO3A1, SLCO4A1, SLF1, SLF2, SLFN11, SLFN12, SLFN13, SLFN5, SLMO2-ATP5E, SLX4, SLX4IP, SMAD2, SMAD6, SMAD7, SMARCA2, SMARCA5, SMARCAL1, SMARCC2, SMARCD2, SMC3, SMC6,
SMCHD1, SMCR8, SMDT1, SMG1, SMG5, SMG7, SMG7-AS1, SMG9, SMIM10L2B, SMIM11, SMIM12, SMIM13, SMIM14, SMIM29, SMIM7, SMNDC1, SMOC1, SMPD2, SMPD4, SMR3B, SMS, SMTN, SMU1, SMUG1, SMYD4,
SNAI1, SNAI2, SNAI3, SNAP23, SNAP47, SNAPC1, SNAPC3, SNAPC4, SNAPC5, SNAPIN, SNAR-F, SNAR-G1, SNAR-G2, SND1, SNHG10, SNHG15, SNHG28, SNHG29, SNHG5, SNHG7, SNHG9, SNN, SNORA13, SNORA14B, SNORA17A,
SNORA17B, SNORA26, SNORA3A, SNORA48, SNORA50C, SNORA52, SNORA57, SNORA6, SNORA64, SNORA78, SNORA80B, SNORA84, SNORA9, SNORD104, SNORD110, SNORD12, SNORD12B, SNORD18A, SNORD2, SNORD35B, SNORD42B, SNORD49A, SNORD49B, SNORD50A, SNORD50B,
SNORD58C, SNORD59A, SNORD59B, SNORD60, SNORD61, SNORD68, SNORD74, SNORD75, SNORD76, SNORD77, SNRNP25, SNRNP40, SNRNP48, SNRPA, SNRPA1, SNRPC, SNRPD2, SNRPD3, SNRPE, SNRPF, SNRPG, SNTA1, SNUPN, SNX1, SNX11,
SNX13, SNX14, SNX17, SNX18, SNX32, SNX33, SNX5, SNX8, SOAT1, SOCS1, SOCS3, SOCS4, SOCS5, SOCS7, SOD1, SON, SORBS1, SORT1, SOST, SOWAHA, SOX12, SOX13, SOX17, SOX4, SOX9,
SP1, SP2, SP3, SP4, SP9, SPACA5, SPACA9, SPAG17, SPAG4, SPAG5, SPAG5-AS1, SPAG7, SPAG9, SPAM1, SPAST, SPATA24, SPATA2L, SPATA33, SPATC1L, SPATS2, SPC24, SPC25, SPCS2, SPCS3, SPDYC,
SPECC1, SPEF2, SPEN, SPEN-AS1, SPESP1, SPG11, SPIDR, SPIN1, SPIN4, SPINDOC, SPIRE2, SPMIP7, SPNS1, SPOCD1, SPOP, SPOUT1, SPPL3, SPRED1, SPRED2, SPRING1, SPRTN, SPRY2, SPRYD3, SPRYD4, SPRYD7,
SPSB3, SPTBN4, SPTLC1, SPTLC2, SPTSSA, SPTY2D1, SQLE, SQOR, SRCIN1, SREBF2, SRF, SRGAP1, SRM, SRP14, SRP19, SRP54, SRP9, SRPRA, SRRM1, SRRM2, SRSF10, SRSF2, SRSF3, SRSF4, SRSF5,
SRSF6, SRSF7, SRSF8, SRXN1, SS18, SS18L1, SS18L2, SSBP1, SSBP2, SSBP3, SSH3, SSNA1, SSR1, SSR3, SSR4, SSR4P1, SSU72, SSX1, SSX2IP, SSX3, SSX5, ST20, ST20-AS1, ST20-MTHFS, ST3GAL1,
ST3GAL3, ST3GAL5, ST6GALNAC2, ST6GALNAC4, ST7, ST7L, ST8SIA6, STAC3, STAG1, STAG2, STAG3, STAG3L4, STAM2, STAMBP, STARD3NL, STARD4, STARD5, STARD7, STARD8, STARD9, STAT1, STAT2, STAT3, STAT5A, STAU1,
STAU2, STC2, STIL, STIM1, STIMATE, STIMATE-MUSTN1, STIP1, STK10, STK11, STK17A, STK17B, STK3, STK35, STK38, STK38L, STK4, STK40, STKLD1, STMN1, STMN4, STMP1, STN1, STOM, STOML2, STPG1,
STRA13, STRADA, STRAP, STRBP, STRIP2, STRN, STRN3, STT3A, STT3B, STX12, STX16, STX16-NPEPL1, STX5, STX6, STX7, STXBP1, STXBP3, STXBP5, STYX, SUCLG2, SUCO, SUFU, SUGP1, SUGP2, SUMF2,
SUMO2, SUMO3, SUN1, SUN2, SUOX, SURF1, SURF2, SURF4, SURF6, SUV39H1, SUV39H2, SUZ12, SV2A, SWI5, SWSAP1, SWT1, SYAP1, SYCP2, SYDE2, SYF2, SYNCRIP, SYNGAP1, SYNGR2, SYNGR4, SYNJ1,
SYNM, SYNRG, SYPL1, SYS1, SYS1-DBNDD2, SYT17, SYVN1, SZRD1, SZT2, TACC3, TADA1, TADA2B, TADA3, TAF1, TAF10, TAF15, TAF1A, TAF1B, TAF1C, TAF1D, TAF4B, TAF5L, TAF6L, TAF8, TAF9B,
TAFA3, TAFA4, TAFAZZIN, TAGLN2, TAL1, TALDO1, TANC1, TANGO2, TAOK2, TAOK3, TARBP2, TARS1, TARS2, TASL, TASOR, TASOR2, TASP1, TATDN2, TAX1BP1, TAX1BP3, TBC1D10A, TBC1D10B, TBC1D12, TBC1D13, TBC1D15,
TBC1D17, TBC1D2, TBC1D22A, TBC1D22B, TBC1D23, TBC1D25, TBC1D31, TBC1D5, TBC1D9, TBCB, TBCC, TBCCD1, TBCD, TBCE, TBCK, TBK1, TBL3, TBP, TBX18, TBX2, TBX3, TCAF1, TCAIM, TCEANC, TCEANC2,
TCERG1, TCF12, TCF15, TCF3, TCFL5, TCOF1, TCP1, TCP11L1, TCP11L2, TCTA, TCTN2, TCTN3, TDG, TDP1, TDP2, TDRD3, TDRD7, TDRD9, TDRG1, TDRKH, TEAD1, TEAD2, TEAD3, TEC, TECPR1,
TECR, TECTA, TEDC1, TEDC2, TEF, TEKT3, TELO2, TEN1, TEN1-CDK3, TENT4A, TENT5A, TENT5B, TENT5C, TEPSIN, TERB2, TERC, TERF1, TES, TESK1, TESK2, TESMIN, TEX2, TEX264, TFAP2C, TFB1M,
TFB2M, TFCP2, TFDP1, TFDP2, TFE3, TFEB, TFG, TFPI, TFPT, TFRC, TGFB1I1, TGFBR1, TGFBR2, TGFBRAP1, TGIF2, TGIF2-RAB5IF, THADA, THAP1, THAP10, THAP12, THAP3, THAP4, THAP5, THAP6, THAP8,
THAP9, THBS1, THBS3, THEM4, THEM6, THG1L, THNSL1, THOC6, THOP1, THRAP3, THUMPD1, THUMPD3, TIAL1, TIAM1, TIAM2, TICRR, TIFA, TIGAR, TIGD1, TIGD3, TIGD5, TIMELESS, TIMM10, TIMM10B, TIMM17A,
TIMM17B, TIMM22, TIMM44, TIMM50, TIMM9, TIMMDC1, TINF2, TIPARP, TIPARP-AS1, TIPE1, TIPIN, TIPRL, TJP2, TK1, TKFC, TLCD1, TLCD2, TLE3, TLE4, TLE6, TLN1, TLNRD1, TLX3, TM2D1, TM2D2,
TM4SF1, TM7SF2, TM9SF1, TM9SF2, TM9SF4, TMA16, TMA7, TMBIM6, TMC7, TMCC1, TMCC2, TMCO4, TMCO6, TMED1, TMED10, TMED2, TMED5, TMED7, TMED7-TICAM2, TMED9, TMEFF2, TMEM101, TMEM102, TMEM106B, TMEM106C,
TMEM108, TMEM11, TMEM115, TMEM116, TMEM120A, TMEM120B, TMEM126A, TMEM126B, TMEM127, TMEM129, TMEM131, TMEM135, TMEM138, TMEM139, TMEM141, TMEM143, TMEM144, TMEM14C, TMEM160, TMEM161A, TMEM165, TMEM167A, TMEM170A, TMEM170B, TMEM179B,
TMEM183A, TMEM183BP, TMEM184A, TMEM184C, TMEM185B, TMEM187, TMEM192, TMEM198, TMEM198B, TMEM201, TMEM205, TMEM208, TMEM214, TMEM217, TMEM219, TMEM222, TMEM223, TMEM230, TMEM231, TMEM232, TMEM234, TMEM238, TMEM243, TMEM245, TMEM250,
TMEM256, TMEM256-PLSCR3, TMEM258, TMEM263, TMEM273, TMEM33, TMEM38A, TMEM39B, TMEM41A, TMEM41B, TMEM42, TMEM44, TMEM45A, TMEM45B, TMEM47, TMEM50B, TMEM52, TMEM53, TMEM59, TMEM60, TMEM67, TMEM69, TMEM79, TMEM86A, TMEM87A,
TMEM8B, TMEM9, TMEM91, TMEM92, TMEM94, TMEM97, TMEM9B, TMPO, TMPPE, TMSB10, TMSB4X, TMT1A, TMTC3, TMTC4, TMUB2, TMX2, TMX2-CTNND1, TMX4, TNFAIP1, TNFAIP8, TNFRSF10B, TNFRSF12A, TNKS, TNKS2, TNP2,
TNPO1, TNPO2, TNRC18, TNRC6B, TNS2, TOB1, TOB2, TOE1, TOGARAM1, TOLLIP, TOM1, TOM1L2, TOMM20, TOMM22, TOMM34, TOMM40, TOMM40L, TOMM70, TOP1, TOP1MT, TOP2A, TOP2B, TOP3A, TOP6BL, TOPORS,
TOR1AIP1, TOR1B, TOR2A, TOR3A, TOR4A, TOX4, TP53BP1, TP53I13, TP53I3, TP53INP1, TP53INP2, TP53TG1, TPCN1, TPCN2, TPD52L2, TPGS1, TPGS2, TPMT, TPP1, TPP2, TPR, TPRA1, TPRG1L, TPRKB, TPRN,
TPST1, TPT1, TPX2, TRA2A, TRA2B, TRABD2A, TRADD, TRAF2, TRAF3IP2, TRAF7, TRAFD1, TRAIP, TRAM1, TRAPPC1, TRAPPC10, TRAPPC11, TRAPPC12, TRAPPC2B, TRAPPC2L, TRAPPC3, TRAPPC5, TRAPPC6A, TRAPPC6B, TRAPPC8, TRAPPC9,
TRERF1, TREX1, TRIB1, TRIB2, TRIM11, TRIM15, TRIM24, TRIM25, TRIM32, TRIM33, TRIM35, TRIM37, TRIM38, TRIM4, TRIM44, TRIM45, TRIM5, TRIM59, TRIM68, TRIM8, TRIM9, TRIO, TRIOBP, TRIP10, TRIP11,
TRIP13, TRIP4, TRIQK, TRMT1, TRMT10A, TRMT10B, TRMT10C, TRMT112, TRMT1L, TRMT2B, TRMT5, TRMT6, TRMT61B, TRNP1, TRNT1, TROAP, TRPM7, TRPT1, TSACC, TSC1, TSC2, TSC22D2, TSC22D4, TSEN34, TSEN54,
TSFM, TSGA10, TSKU, TSLIG1, TSLIG2, TSLIG3A, TSLIG3C, TSNARE1, TSNAX, TSNAX-DISC1, TSNAXIP1, TSPAN13, TSPAN15, TSPAN17, TSPAN19, TSPAN3, TSPAN31, TSPAN33, TSPAN6, TSPEAR-AS2, TSPOAP1, TSPYL1, TSPYL2, TSR2, TSSC4,
TSTD2, TTBK2, TTC13, TTC14, TTC16, TTC19, TTC21A, TTC21B, TTC23, TTC27, TTC28-AS1, TTC3, TTC33, TTC39B, TTC41P, TTC7A, TTC9C, TTF2, TTI1, TTK, TTLL1, TTLL11, TTLL13, TTLL5, TTLL6,
TTYH3, TUBA1B, TUBA1C, TUBA3C, TUBB2A, TUBB3, TUBB4B, TUBB6, TUBD1, TUBG1, TUBGCP6, TUFM, TUG1, TULP2, TULP3, TUSC1, TUSC2, TUSC3, TUT1, TUT7, TWF1, TWF2, TXLNA, TXLNG, TXN,
TXN2, TXNDC11, TXNDC12, TXNDC16, TXNDC17, TXNDC9, TXNIP, TXNL1, TXNL4B, TYK2, TYMS, TYMSOS, TYSND1, TYW1, TYW1B, TYW5, U2AF1, U2AF1L4, U2AF2, U2SURP, UACA, UAP1, UBA1, UBA52, UBA6,
UBAC1, UBALD1, UBALD2, UBAP1, UBAP2, UBAP2L, UBB, UBC, UBE2C, UBE2D2, UBE2D3, UBE2F, UBE2F-SCLY, UBE2H, UBE2I, UBE2J1, UBE2O, UBE2Q1, UBE2R2, UBE2S, UBE2T, UBE2U, UBE2W, UBE3A, UBE3D,
UBE4B, UBFD1, UBL7, UBN1, UBP1, UBQLN2, UBR4, UBR5, UBR7, UBTD1, UBTD2, UBTF, UBXN4, UBXN6, UCHL3, UCHL5, UCK2, UCKL1, UCP2, UFD1, UFL1, UFM1, UFSP1, UGCG, UGDH,
UGGT1, UGGT2, UGP2, UHMK1, UHRF1, UIMC1, ULBP2, ULBP3, ULK1, ULK4, UNC13B, UNC13D, UNC45A, UNC5B, UNC79, UNG, UPF1, UPF2, UPF3B, UPRT, UQCC3, UQCC5, UQCC6, UQCR11, UQCRC2,
UQCRFS1, UQCRQ, URB2, URM1, USB1, USE1, USF3, USO1, USP1, USP11, USP13, USP14, USP15, USP16, USP2, USP20, USP21, USP22, USP3, USP31, USP32, USP35, USP36, USP37, USP39,
USP42, USP47, USP48, USP49, USP5, USP6NL, USP8, USP9X, USPL1, UTP11, UTP14A, UTP18, UTP20, UTP23, UTP6, UVRAG, UVSSA, UXT, VAMP1, VAPA, VASH2, VASN, VASP, VAV2, VBP1,
VCF2, VCL, VCP, VCPIP1, VCPKMT, VDAC2, VDAC3, VEZT, VGF, VGLL3, VGLL4, VIM, VIPAS39, VIRMA, VKORC1, VMA12, VMA21, VMA22, VMAC, VMP1, VPS11, VPS13A, VPS13B, VPS18, VPS26A,
VPS26B, VPS26C, VPS28, VPS29, VPS35, VPS37A, VPS37C, VPS45, VPS4B, VPS53, VPS8, VPS9D1, VRK1, VRK3, VSIG10, VSIG10L, VSIR, VTA1, VTI1B, VTN, WAPL, WARS1, WARS2, WASF1, WASF2,
WASF3, WASHC3, WASHC4, WASL, WBP1, WBP11, WBP1L, WBP2, WBP2NL, WDCP, WDFY2, WDHD1, WDPCP, WDR1, WDR13, WDR18, WDR19, WDR25, WDR3, WDR35, WDR36, WDR37, WDR38, WDR4, WDR41,
WDR44, WDR45, WDR47, WDR5, WDR53, WDR59, WDR5B, WDR6, WDR62, WDR7, WDR74, WDR76, WDR77, WDR81, WDR83, WDR89, WDR90, WDR91, WDSUB1, WDTC1, WEE1, WFDC3, WFIKKN1, WFS1, WHAMM,
WIPI1, WIPI2, WNT1, WNT11, WNT2B, WRAP73, WRN, WRNIP1, WSB1, WTAP, WWC2, WWC2-AS2, WWOX, WWP1, XAB2, XBP1, XCR1, XIAP, XIST, XKR6, XKR9, XPC, XPO1, XPO4, XPO6,
XPO7, XRCC1, XRCC2, XRCC3, XRCC4, XRCC6, XRRA1, XXYLT1, YAF2, YAP1, YARS1, YBX1, YBX3, YEATS4, YIF1A, YIF1B, YIPF4, YIPF6, YJU2, YJU2B, YME1L1, YPEL1, YPEL2, YPEL5, YTHDC2,
YTHDF2, YTHDF3, YWHAB, YWHAG, YWHAQ, YWHAZ, YY1, YY1AP1, ZBED11, ZBED5, ZBP1, ZBTB1, ZBTB10, ZBTB11, ZBTB20, ZBTB21, ZBTB24, ZBTB25, ZBTB26, ZBTB3, ZBTB32, ZBTB35, ZBTB37, ZBTB39, ZBTB4,
ZBTB40, ZBTB41, ZBTB47, ZBTB48, ZBTB5, ZBTB7A, ZBTB7B, ZBTB8B, ZC2HC1A, ZC3H10, ZC3H12A, ZC3H12C, ZC3H13, ZC3H18, ZC3H3, ZC3H6, ZC3H7A, ZC3H8, ZCCHC14, ZCCHC17, ZCCHC2, ZCCHC24, ZCCHC4, ZCCHC7, ZCCHC8,
ZCWPW1, ZDHHC12, ZDHHC13, ZDHHC16, ZDHHC24, ZDHHC4, ZDHHC5, ZDHHC9, ZFAND2A, ZFAND3, ZFAND4, ZFAND5, ZFAND6, ZFAT, ZFP1, ZFP3, ZFP36L2, ZFP64, ZFP91, ZFP91-CNTF, ZFPL1, ZFPM1, ZFR, ZFTRAF1, ZFX,
ZFYVE1, ZFYVE19, ZFYVE21, ZFYVE26, ZFYVE28, ZFYVE9, ZGRF1, ZHX1, ZHX1-C8orf76, ZIC5, ZKSCAN5, ZMAT2, ZMYM2, ZMYM3, ZMYM4, ZMYM5, ZMYND19, ZMYND8, ZNF100, ZNF101, ZNF107, ZNF132, ZNF133, ZNF136, ZNF138,
ZNF14, ZNF141, ZNF142, ZNF143, ZNF146, ZNF165, ZNF17, ZNF174, ZNF18, ZNF182, ZNF184, ZNF189, ZNF195, ZNF2, ZNF20, ZNF200, ZNF207, ZNF211, ZNF213, ZNF215, ZNF25, ZNF253, ZNF254, ZNF256, ZNF257,
ZNF263, ZNF267, ZNF273, ZNF276, ZNF277, ZNF280A, ZNF280B, ZNF282, ZNF292, ZNF302, ZNF304, ZNF319, ZNF322, ZNF324, ZNF324B, ZNF326, ZNF331, ZNF335, ZNF33A, ZNF33B, ZNF341, ZNF343, ZNF354A, ZNF354B, ZNF367,
ZNF384, ZNF394, ZNF397, ZNF398, ZNF408, ZNF410, ZNF416, ZNF417, ZNF418, ZNF419, ZNF425, ZNF429, ZNF43, ZNF430, ZNF431, ZNF433, ZNF436, ZNF436-AS1, ZNF438, ZNF44, ZNF440, ZNF441, ZNF442, ZNF443, ZNF444,
ZNF446, ZNF449, ZNF451, ZNF460, ZNF473, ZNF48, ZNF486, ZNF487, ZNF488, ZNF490, ZNF491, ZNF493, ZNF497, ZNF500, ZNF503, ZNF503-AS2, ZNF506, ZNF512, ZNF513, ZNF518A, ZNF519, ZNF526, ZNF543, ZNF547, ZNF548,
ZNF551, ZNF552, ZNF555, ZNF556, ZNF559, ZNF559-ZNF177, ZNF562, ZNF563, ZNF564, ZNF565, ZNF57, ZNF574, ZNF584, ZNF586, ZNF593, ZNF594, ZNF595, ZNF597, ZNF598, ZNF599, ZNF613, ZNF622, ZNF624, ZNF625, ZNF625-ZNF20,
ZNF626, ZNF627, ZNF628, ZNF630, ZNF644, ZNF646, ZNF652, ZNF653, ZNF655, ZNF664, ZNF664-RFLNA, ZNF668, ZNF669, ZNF670, ZNF670-ZNF695, ZNF671, ZNF675, ZNF678, ZNF680, ZNF681, ZNF687, ZNF688, ZNF689, ZNF691, ZNF695,
ZNF696, ZNF697, ZNF70, ZNF700, ZNF703, ZNF704, ZNF706, ZNF708, ZNF709, ZNF714, ZNF718, ZNF724, ZNF726, ZNF736, ZNF737, ZNF738, ZNF740, ZNF749, ZNF76, ZNF763, ZNF766, ZNF767P, ZNF768, ZNF77, ZNF771,
ZNF772, ZNF773, ZNF774, ZNF775, ZNF776, ZNF785, ZNF787, ZNF788P, ZNF789, ZNF79, ZNF791, ZNF799, ZNF8, ZNF805, ZNF815P, ZNF823, ZNF830, ZNF837, ZNF844, ZNF85, ZNF850, ZNF860, ZNF862, ZNF875, ZNF878,
ZNF91, ZNF92, ZNF93, ZNHIT1, ZNHIT3, ZNRD2, ZNRF2, ZNRF3, ZPBP, ZRANB3, ZRSR2, ZSCAN2, ZSCAN20, ZSCAN23, ZSCAN31, ZSCAN32, ZSWIM1, ZSWIM3, ZSWIM4, ZSWIM6, ZSWIM7, ZSWIM8, ZWILCH, ZWINT, ZXDC,
ZYG11A, ZYX, ZZEF1
